# PLAC1

Organism: Homo sapiens
Source: Enrichr library BioPlex 2017
Set type: proteins that physically interact with the named protein or belong to its complex
Resource: http://bioplex.hms.harvard.edu/

Genes (17):
- DMAP1 (DNA methyltransferase 1 associated protein 1)
- EP400 (E1A binding protein p400)
- MORF4L1 (mortality factor 4 like 1)
- OBSL1 (obscurin like cytoskeletal adaptor 1)
- MBTD1 (mbt domain containing 1)
- SUPT7L (SPT7 like, STAGA complex subunit gamma)
- ING3 (inhibitor of growth family member 3)
- EPC2 (enhancer of polycomb 2)
- TAF5L (TATA-box binding protein associated factor 5 like)
- KAT2A (lysine acetyltransferase 2A)
- BRD8 (bromodomain containing 8)
- KAT5 (lysine acetyltransferase 5)
- TRRAP (transformation/transcription domain associated protein)
- MEAF6 (MYST/Esa1 associated factor 6)
- VPS72 (vacuolar protein sorting 72 homolog)
- EPC1 (enhancer of polycomb 1)
- TADA1 (transcriptional adaptor 1)
